# FGF signaling pathway

Organism: Rattus norvegicus
Source: NCI-Nature Pathway Interaction Database, Enrichment Map gene sets
Note: members projected from human orthologs

Genes (42):
Akt1, Bglap, Camk2a, Cbl, Cdh1, Cdh2, Ctnnd1, Cttn, Fgf19, Fgf23, Fgfr1, Fgfr2, Fgfr3, Fgfr4, Fos, Frs2, Gab1, Grb2, Il17rd, Jun, Mapk1, Mapk3, Mmp9, Ncam1, Pak4,
Pdpk1, Pik3r1, Plau, Plcg1, Ptk2b, Ptpn11, Rps6ka1, Runx2, Sdc2, Shc1, Sos1, Spp1, Spry2, Src, Ssh1, Stat1, Stat5b
